Organism: Homo sapiens
Source: Human Phenotype Ontology gene annotations

Genes with this phenotype in their diseases (3):
- GGPS1 (geranylgeranyl diphosphate synthase 1): muscular dystrophy, congenital hearing loss, and ovarian insufficiency syndrome (OMIM:619518, 2/9)
- LAMP2 (lysosome associated membrane protein 2): Danon disease (OMIM:300257, 10/10)
- VMA21 (vacuolar ATPase assembly factor VMA21): X-linked myopathy with excessive autophagy (OMIM:310440, 14/14)

Phenotype: Skeletal muscle autophagosome accumulation
Abnormal accumulation of autophagosomes in skeletal muscle tissue.
Identifier: HP:0025717
Synonyms: Autophagic material in muscle biopsy
Parent terms: is a Abnormal muscle fiber morphology
